Therapeutic Target Database, successful target

Drugs by highest clinical status
Approved: Tagraxofusp (modulator)
Phase 2/3: CD123/CLL1 CAR-T Cells (car-t-cell-therapy(dual specific))
Phase 2: Talacotuzumab; MB-102 (car-t-cell-therapy); Flotetuzumab
Phase 1/2: CD123-specific gene-engineered T cells (car-t-cell-therapy); CART-123 cells (car-t-cell-therapy); Anti-CD123-CAR-transduced T cells (car-t-cell-therapy); 4SCAR19 and 4SCAR123 (car-t-cell-therapy(dual specific)); SAR440234
Phase 1: IM23 (car-t-cell-therapy); Anti-CD123 CAR-T cells (car-t-cell-therapy); CART-123 cells (car-t-cell-therapy); CD123CAR-41BB-CD3zeta-EGFRt-expressing T cells (car-t-cell-therapy); CSL-362-AML; CART123 cells (car-t-cell-therapy); Anti-CD123 CAR-T treatment (car-t-cell-therapy); UCART123 (car-t-cell-therapy); MGD006 (modulator); APVO436; CSL311; JNJ-63709178; CD123-CD33 Ccar
Phase 0: Autologous Anti-CD 123 CAR TCR/4-1BB-expressing T-lymphocytes (car-t-cell-therapy)
Preclinical: CAR-T cells targeting CD123 (car-t-cell-therapy)
Terminated: Daniplestim (agonist)

Function: This is a receptor for interleukin-3.
Class: Cytokine receptor
Synonyms: Interleukin-3 receptor subunit alpha; IL3R; IL-3RA; IL-3R-alpha; IL-3R subunit alpha; IL-3 receptor subunit alpha; CD123 antigen; CD123
Gene: IL3RA
Target: Interleukin 3 receptor alpha (IL3RA)
